regulation of carbohydrate metabolic process
Candida albicans SC5314, Gene Ontology annotations

Any process that modulates the frequency, rate or extent of the chemical reactions and pathways involving carbohydrates.

Identifier: GO:0006109
Synonyms: regulation of carbohydrate metabolism
Parent terms: is a regulation of primary metabolic process
Regulates: regulates carbohydrate metabolic process
Child terms with annotated genes: regulation of glucose metabolic process (4); regulation of polysaccharide metabolic process (12); regulation of carbohydrate biosynthetic process (14); regulation of carbohydrate catabolic process (4); negative regulation of carbohydrate metabolic process (2); positive regulation of carbohydrate metabolic process (5)
Aspect: biological process
Evidence codes: IGI genetic interaction; IMP mutant phenotype; ISS sequence or structural similarity

Genes annotated directly (5):
- SNF1 (AMP-activated serine/threonine-protein kinase catalytic subunit): acts upstream of or within, IGI with SGD:S000002885 PMID:9393775
- HAP5 (Hap5p): acts upstream of or within, IGI with SGD:S000005885 PMID:16215174; IMP PMID:16215174; ISS PMID:16215174
- KIS1 (Kis1p): acts upstream of or within, IGI with SGD:S000002830, SGD:S000000829, SGD:S000003176 PMID:15890650; ISS PMID:15890650
- BMH1 (14-3-3 family protein): acts upstream of or within, IMP PMID:15197733
- KIS2 (Kis2p): acts upstream of or within, IGI with SGD:S000002830, SGD:S000003176, SGD:S000000829 PMID:15890650; ISS PMID:15890650

Shown not to apply (1):
- ADR1 (DNA-binding transcription factor): acts upstream of or within, IMP PMID:19700635

Further genes annotated to more specific terms (19):
- ARV1 (sterol homeostasis protein)
- CDC42 (Rho family GTPase)
- FLC2 (flavin adenine dinucleotide transporter)
- FUN31 (serine/threonine protein kinase)
- GAC1 (protein phosphatase regulator)
- GAC2
- GAL4 (galactose-responsive transcription factor)
- GCR3 (Gcr3p)
- HOS1 (histone deacetylase)
- MKC1 (mitogen-activated serine/threonine-protein kinase)
- PDK2 (protein kinase)
- PKC1 (protein kinase C)
- RHO1 (Rho family GTPase)
- RHO2 (Rho family GTPase)
- ROM2 (Rho family guanine nucleotide exchange factor)
- SAC7 (Sac7p)
- SNF4 (AMP-activated serine/threonine-protein kinase regulatory subunit)
- TPK2 (cAMP-dependent protein kinase catalytic subunit)
- TYE7 (regulatory transcription factor TYE7)
